polar body extrusion after meiotic divisions
Mus musculus, Gene Ontology annotations

The cell cycle process in which two small cells are generated, as byproducts destined to degenerate, as a result of the first and second meiotic divisions of a primary oocyte during its development to a mature ovum. One polar body is formed in the first division of meiosis and the other in the second division; at each division, the cytoplasm divides unequally, so that the polar body is of much smaller size than the developing oocyte. At the second division in which a polar body is formed, the polar body and the developing oocyte each contain a haploid set of chromosomes.

Identifier: GO:0040038
Parent terms: is a meiotic cytokinesis; part of female meiotic nuclear division
Aspect: biological process
Evidence codes: IBA biological aspect of ancestor; IMP mutant phenotype; ISO sequence orthology

Genes annotated directly (9):
- Mei1 (meiotic double-stranded break formation protein 1): acts upstream of or within, IMP (occurs in oocyte) PMID:30388401
- Plk1 (polo like kinase 1): involved in, ISO
- Cenpv (centromere protein V): acts upstream of or within, IMP (occurs in oocyte) PMID:34764261
- Fmn2 (formin 2): involved in, IMP PMID:12447394
- Spire2 (spire type actin nucleation factor 2): involved in, IMP PMID:21620703; IBA
- Orc4 (origin recognition complex, subunit 4): involved in, IMP PMID:28230328; IMP PMID:34977916
- Washc1 (WASH complex subunit 1): involved in, IMP PMID:24998208
- Spire1 (spire type actin nucleation factor 1): involved in, IMP PMID:21620703; IBA
- Washc5 (WASH complex subunit 5): involved in, IMP PMID:24998208
